Abnormal skull morphology
Homo sapiens, Human Phenotype Ontology gene annotations

An abnormality of the skull, the bony framework of the head which is comprised of the neurocranium (with eight cranial bones) and the viscerocranium (facial skeleton) that comprises fourteen facial bones with the mandible as its largest bone.

Identifier: HP:0000929
Synonyms: Abnormality of the skull
Parent terms: is a Abnormality of the head; is a Abnormal axial skeleton morphology
Child terms with annotated genes: Abnormal cranial suture/fontanelle morphology (509); Abnormality of skull size (1722); Abnormal mastoid morphology (14); Abnormal sella turcica morphology (45); Abnormal calvaria morphology (1042); Abnormal skull base morphology (269); Abnormal foramen magnum morphology (17); Abnormality of skull ossification (46); Craniofacial dysostosis (9); Aplasia/Hypoplasia involving bones of the skull (898); Abnormal temporal bone morphology (5); Cephalocele (128); Abnormal facial skeleton morphology (1451); Abnormal morphology of bony orbit of skull (36)
Further genes annotated only to more specific terms: 2493

Genes with this phenotype in their diseases (43):
- AKT3 (AKT serine/threonine kinase 3): Hemimegalencephaly (ORPHA:99802, frequent)
- TGFB1 (transforming growth factor beta 1): Camurati-Engelmann disease (ORPHA:1328, very frequent)
- JMJD1C (jumonji domain containing 1C): 22q11.2 deletion syndrome (ORPHA:567, frequent)
- VANGL2 (VANGL planar cell polarity protein 2): Isolated exencephaly (ORPHA:563612, frequent)
- RAB23 (RAB23, member RAS oncogene family): Carpenter syndrome (ORPHA:65759, very frequent)
- EFEMP2 (EGF-like fibulin extracellular matrix protein 2): Autosomal recessive cutis laxa type 1 (ORPHA:90349, occasional)
- OFD1 (OFD1 centriole and centriolar satellite protein): Orofaciodigital syndrome type 1 (ORPHA:2750, frequent)
- RREB1 (ras responsive element binding protein 1): 22q11.2 deletion syndrome (ORPHA:567, frequent)
- PIK3CA (phosphatidylinositol-4,5-bisphosphate 3-kinase catalytic subunit alpha): Capillary-lymphatic-venous malformation with segmental distribution (ORPHA:90308, occasional); Hemimegalencephaly (ORPHA:99802, frequent)
- FGFR2 (fibroblast growth factor receptor 2): Saethre-Chotzen syndrome (ORPHA:794, very frequent); Crouzon syndrome (ORPHA:207, very frequent); Cutis gyrata-acanthosis nigricans-craniosynostosis syndrome (ORPHA:1555, very frequent)
- TWIST1 (twist family bHLH transcription factor 1): Saethre-Chotzen syndrome (ORPHA:794, very frequent)
- GHR (growth hormone receptor): Laron syndrome (ORPHA:633, occasional)
- BUB1 (BUB1 mitotic checkpoint serine/threonine kinase): Mosaic variegated aneuploidy syndrome (ORPHA:1052, occasional)
- SLC25A24 (solute carrier family 25 member 24): Gorlin-Chaudhry-Moss syndrome (ORPHA:2095, frequent)
- EBP (EBP cholestenol delta-isomerase): X-linked dominant chondrodysplasia punctata (ORPHA:35173, frequent)
- CEP57 (centrosomal protein 57): Mosaic variegated aneuploidy syndrome (ORPHA:1052, occasional)
- BUB1B (BUB1 mitotic checkpoint serine/threonine kinase B): Mosaic variegated aneuploidy syndrome (ORPHA:1052, occasional)
- MEGF8 (multiple EGF like domains 8): Carpenter syndrome (ORPHA:65759, very frequent)
- FGFR1 (fibroblast growth factor receptor 1): Encephalocraniocutaneous lipomatosis (ORPHA:2396, frequent)
- NOTCH3 (notch receptor 3): Infantile myofibromatosis (ORPHA:2591, frequent)
- FERMT1 (FERM domain containing kindlin 1): Kindler epidermolysis bullosa (ORPHA:2908, occasional)
- AGGF1 (angiogenic factor with G-patch and FHA domains 1): Capillary-lymphatic-venous malformation with segmental distribution (ORPHA:90308, occasional)
- HPGD (15-hydroxyprostaglandin dehydrogenase): Cranio-osteoarthropathy (ORPHA:1525, very frequent)
- PDGFRB (platelet derived growth factor receptor beta): Infantile myofibromatosis (ORPHA:2591, frequent)
- COMT (catechol-O-methyltransferase): 22q11.2 deletion syndrome (ORPHA:567, frequent)
- UFD1 (ubiquitin recognition factor in ER associated degradation 1): 22q11.2 deletion syndrome (ORPHA:567, frequent)
- ATP7A (ATPase copper transporting alpha): Occipital horn syndrome (ORPHA:198, very frequent)
- MTHFR (methylenetetrahydrofolate reductase): Isolated exencephaly (ORPHA:563612, frequent)
- FBLN5 (fibulin 5): Autosomal recessive cutis laxa type 1 (ORPHA:90349, occasional)
- TRIP13 (thyroid hormone receptor interactor 13): Mosaic variegated aneuploidy syndrome (ORPHA:1052, occasional)
- ARVCF (ARVCF delta catenin family member): 22q11.2 deletion syndrome (ORPHA:567, frequent)
- SEC24C (SEC24 homolog C, COPII component): 22q11.2 deletion syndrome (ORPHA:567, frequent)
- NOTCH2 (notch receptor 2): Hajdu-Cheney syndrome (ORPHA:955, very frequent)
- BUB3 (BUB3 mitotic checkpoint protein): Mosaic variegated aneuploidy syndrome (ORPHA:1052, occasional)
- ANTXR2 (ANTXR cell adhesion molecule 2): Juvenile hyaline fibromatosis (ORPHA:2028, very frequent)
- KRAS (KRas proto-oncogene, GTPase): Encephalocraniocutaneous lipomatosis (ORPHA:2396, frequent)
- GP1BB (glycoprotein Ib platelet subunit beta): 22q11.2 deletion syndrome (ORPHA:567, frequent)
- HIRA (histone cell cycle regulator): 22q11.2 deletion syndrome (ORPHA:567, frequent)
- FGFR3 (fibroblast growth factor receptor 3): Saethre-Chotzen syndrome (ORPHA:794, very frequent)
- MTOR (mechanistic target of rapamycin kinase): Hemimegalencephaly (ORPHA:99802, frequent)
- LTBP1 (latent transforming growth factor beta binding protein 1): Autosomal recessive cutis laxa type 1 (ORPHA:90349, occasional)
- CHD6 (chromodomain helicase DNA binding protein 6): Hallermann-Streiff syndrome (ORPHA:2108, occasional)
- TBX1 (T-box transcription factor 1): 22q11.2 deletion syndrome (ORPHA:567, frequent)
